Organism: Homo sapiens
Source: ChEA3 tissue library, liver
Content: genes co-expressed with the factor in samples of this tissue

Co-expressed genes (300):
AMOT, WWC3, TENT5B, PLCD1, APELA, LAMB1, KCNK12, NTF4, SLC39A2, MDFI, FUT8, B4GALT4, HAND1, VANGL2, PRR15, KANK4, INPP5F, KCNMB4, L1TD1, DSC2, DSC3, CDKN1C, SLC2A3, SELENOV, P3H2,
IRX2, ADAMTS19, DNMT3B, GCNT1, SLC27A6, PORCN, KLF8, SLC1A6, FAM181B, ASAP3, PTPN5, RHOBTB3, NLRP7, SACK1B, HIC2, TRIM6, SESN3, CGB7, ADD3, PITX2, CTSV, LIN28A, PTPN13, SLITRK6, PAPSS1,
CPXM2, IRX2-DT, OR2T10, TUB, WNT5A, ADAMTS6, EFS, COL5A1, JPH2, TMTC2, CLDN19, ZNF486, GABRP, IRX1, ERVV-1, RP11-359E7.3, KRT223P, RPL29P19, STXBP6, CRIPTOP7, GRHL2, TMEFF1, BNIPL, ZNF827, NYNRIN,
CDON, BRSK1, MFAP5, CMKLR2, NAALAD2, ZNF702P, OR7C1, AC004231.7, EMILIN2, TRIM71, C8orf58, KCTD16, ATP2B4, GREB1L, KIF26B, CERCAM, CD99, UBL3, KRT6A, OR2T5, DSG3, CITED2, NOG, SNAI2, MEX3C,
AC087650.1, MYH10, CDSN, PTPN21, ZNF826P, RP5-1155K23.4, OVCH2, CCDC80, KDM5B, ANXA8, KRT5, MYO9A, PCDHA10, NR6A1, KRT17P1, PTGES, RP11-438L7.3, ZNF677, GJA1, NLRP2, DNAJC15, EPHA4, RCAN3, SLC2A1, PLEKHG4B,
XAGE2, VGLL3, TSPYL3, SLC7A3, CIB2, THBS3, TEAD3, ZNF737, DENND2C, FBN1, SRC, A2ML1, BMF, SSTR4, TAFA4, SVOPL, LRRC1, IGSF3, MEIS3P2, LRRTM3, BEAN1, PLEKHA8, GRIP1, CASQ1, APLP2,
CHIAP2, RP5-944M2.4, PAQR7, PSG5, GALNT13, C17orf107, MAGED2, SEMA5A, SMCO3, DAG1, GPR78, CTB-60B18.23, APOOP4, PPP2R3A, ANKFN1, FIGNL2, ST8SIA2, LRP2, OPCML, VTCN1, LLGL1, MAGEE1, KCTD1, CAMK2D, NME2P1,
SUCO, TBX18, MNMIP1, COG6, KCTD4, TH, XG, SRGAP2C, PTK7, TES, CTB-60B18.22, FNBP1L, FRAS1, LAMC1, TCP11L1, GALNT7, PKP1, GOLGA6L2, RNF224, EFNB2, CREB3L2, RANBP17, MARCKS, ROR2, NRCAM,
POU3F1, RECK, GATA5, NSG1, KRT14, PLPPR3, CLEC1A, TGM4, SEMA3C, PHKA1, TMEM88, BOLA3P2, MFAP2, FSHR, GLCCI1, GPX7, TCEAL3, HIF3A, OR4E1, RP11-807H22.6, ZNF607, ARID3A, KRT34, RP11-255H23.2, PCDH7,
LAMA1, AMOTL1, CRISPLD1, SPARC, MARVELD1, GRAMD2A, SRGAP2, COL4A6, TIMP3, ITGB6, RP11-339B21.8, HYCC1, COL17A1, ZNF714, CYP26B1, ARMCX2, CACNA2D3, BNIP3P17, CCNG2, AHNAK, SKP2, FZD8, AC004870.5, VRTN, PROM1,
LHFPL2, ERCC6, ZNF229, CACNG4, RAB3D, SLC4A8, CCKBR, TYRO3, SCEL, CCDC141, TLN2, ADGRF4, SAMTOR, COL1A2, STYK1, ARID3B, ST6GALNAC3, NDUFB4P11, CDH10, CCN1, ARMCX1, ADAMTSL5, CHST2, SCN7A, IGF2BP1,
ZNF431, DACT1, SALL3, SLC7A7, UGT3A2, KIAA0513, FAXC, APBB1, ANXA8L1, PTK2, TNS4, ASAP2, NPEPPS, CUBN, DRD2, SERPINH1, THBS1, CTC-455F18.3, IGSF11, PDE6A, CDH2, MB21D2, BNIP3P15, CDKL5, MANBA

Transcription factor: ZFP42 (ZFP42 zinc finger protein)
